GO0004089 carbonate dehydratase activity
Mus musculus, miEAA, miRWalk GO mature

microRNAs (6):
mmu-let-7b-5p mmu-miR-124-3p mmu-miR-181a-5p mmu-miR-223-3p mmu-miR-301b-3p mmu-miR-9-5p
